PGM2 (Saccharomyces cerevisiae): relations recorded in curated interaction databases

PGM2 interacts with CCR4 (BioGRID) [PMID 29158339]; CMD1 (IntAct/BioGRID) [PMID 11805837]; NAB2 (BioGRID) [PMID 19840948]; RFC2 (IntAct/BioGRID) [PMID 11805837]; TOM1 (BioGRID) [PMID 27552055].